# sialuria

Organism: Homo sapiens
Source: Alliance of Genome Resources disease annotations
Evidence codes: IAGP association of genotype and phenotype; IEA electronic annotation

A lysosomal storage disease characterized by increased sialic acid in the urine.

Associated genes (2):
- GNE (glucosamine (UDP-N-acetyl)-2-epimerase/N-acetylmannosamine kinase): implicated, IAGP
- SLC17A5 (solute carrier family 17 member 5): implicated, IAGP PMID:10581036; IAGP | implicated via orthology, IEA based on Slc17a5 (Mmu)

Identifier: DOID:3659
Synonyms: Finnish Type Sialuria; Finnish type sialurias; NSD; Salla Disease; SD; Sialic Acid Storage Disease
Parent terms: is a Lysosomal Storage Diseases, Nervous System
